Organism: Drosophila melanogaster
Source: Gene Ontology annotations
Aspect: biological process
Evidence codes: IMP mutant phenotype

Genes annotated directly (4):
- ben (bendless): involved in, IMP PMID:19141674
- nopo (no poles): involved in, IMP PMID:19141674
- png (pan gu): involved in, IMP PMID:11044392
- stg (string): involved in, IMP PMID:22483720

GO term: positive regulation of mitotic cell cycle, embryonic
Any process that activates or increases the frequency, rate or extent of progression through the embryonic mitotic cell cycle.
Identifier: GO:0045977
Synonyms: positive regulation of embryonic mitotic cell cycle; positive regulation of embryonic mitotic cell cycle progression; positive regulation of progression through embryonic mitotic cell cycle; up regulation of mitotic cell cycle, embryonic; up-regulation of mitotic cell cycle, embryonic; upregulation of mitotic cell cycle, embryonic
Parent terms: is a regulation of mitotic cell cycle, embryonic; is a positive regulation of mitotic cell cycle
Regulates: positively regulates mitotic cell cycle, embryonic
